GO term: cullin-RING ubiquitin ligase complex
Species: Homo sapiens
Database: Gene Ontology annotations
Description: Any ubiquitin ligase complex in which the catalytic core consists of a member of the cullin family and a RING domain protein; the core is associated with one or more additional proteins that confer substrate specificity.
Identifier: GO:0031461
Synonyms: CRL complex; cullin complex
Parent terms: is a ubiquitin ligase complex
Child terms with annotated genes: anaphase-promoting complex (22); SCF ubiquitin ligase complex (89); Cul2-RING ubiquitin ligase complex (49); Cul3-RING ubiquitin ligase complex (70); Cul5-RING ubiquitin ligase complex (23); Cul7-RING ubiquitin ligase complex (5); Cul4-RING E3 ubiquitin ligase complex (39)
Aspect: cellular component
Evidence codes: IBA biological aspect of ancestor; IDA direct assay; IEA electronic annotation; IPI physical interaction

Genes annotated directly (6):
- CAND1 (cullin associated and neddylation dissociated 1): part of, IDA PMID:15537541; IDA PMID:21249194; IDA PMID:22405651
- CUL1 (cullin 1): part of, IDA PMID:22405651; IEA
- CUL9 (cullin 9): part of, IDA PMID:24793696; IEA
- DET1 (DET1 partner of COP1 E3 ubiquitin ligase): part of, IBA
- GLMN (glomulin): part of, IPI with CUL1 PMID:22405651; IBA
- RBX1 (ring-box 1): part of, IDA PMID:22405651; IBA

Genes annotated directly: part of, IEA (10):
- CUL7 (cullin 7)
- CUL4B (cullin 4B)
- KLHDC2 (kelch domain containing 2)
- KLHDC1 (kelch domain containing 1)
- CUL3 (cullin 3)
- ANAPC2 (anaphase promoting complex subunit 2)
- CUL2 (cullin 2)
- CUL5 (cullin 5)
- CUL4A (cullin 4A)
- ANAPC11 (anaphase promoting complex subunit 11)

Further genes annotated to more specific terms (259):
COP1, FBXO2, FBXO41, FBXL5, KLHL31, FBXO16, FBXL14, KLHL41, ANAPC4, FBXW8, FBXL8, PCMTD1, KLHL5, ASB18, ELOB, FBXO31, WDTC1, KLHL24, CDC26, SKP1, PRAMEF14, FBXW10, PRAMEF26, MAD2L2, PRAMEF1,
KCTD10, CDC27, CDKN1B, ANAPC5, LRR1, PRAMEF11, FBXW11, KLHDC10, KLHL3, FEM1A, ASB7, PRAMEF27, BUB1B, FBXO24, PRAMEF9, KDM2B, CCIN, KCTD17, KLHL18, KLHL12, CDC20B, KLHL26, PRAMEF20, FBXO40, RAB40C,
DDB1, KLHL1, PRAMEF7, LRRC58, KLHL40, KLHL36, KLHL11, CDC23, DCAF11, DCAF7, FBXW5, FBXO33, RNF7, ELOC, FBXO15, FBXO43, ANAPC15, SPOP, FBXL20, SPSB3, DCAF17, BTRC, DCAF8L2, KLHL10, FBXO39,
FBXL3, FBXW2, CKS2, FBXW4, CCNF, AMN1, DDA1, PRAMEF8, FBXL15, PRAMEF25, KLHDC3, TRIM21, KLHL38, ANAPC7, FBXW9, ARIH2, DCAF15, DEPDC5, KLHL7, KLHL21, FBXO27, FBXO38, ANAPC1, COMMD1, SPOPL,
FBXO48, DCAF12L1, AMBRA1, KLHL29, ANKRD9, KBTBD2, DCAF4, FBXL16, DCAF4L2, KLHL13, PRAMEF18, KCTD5, TRPC4AP, ANAPC16, KLHL35, PRAMEF10, FEM1C, DCAF10, PDCD6, FBXO22, FBXO7, FBXO25, DCAF1, KLHL34, ZYG11B,
SKP2, CACYBP, KLHL27, DCAF12L2, DCAF5, ENC1, TNFAIP1, DCAF6, FBXL13, KLHL28, VHL, KLHL32, FBXL19, ASB15, ANAPC10, CKS1B, PRAMEF17, KBTBD7, PEF1, SPSB1, UBE2C, PRAMEF4, FBXO6, DCAF4L1, ZSWIM4,
FBXO11, FBXL21P, FBXO44, FBXO34, FBH1, APPBP2, PRAMEF15, FBXL6, FBXO8, KLHL20, FBXO3, SOCS7, CDC16, FBXW12, FBXL4, DCAF12, KBTBD13, PRAMEF2, KBTBD4, ASB9, USP47, LRRC75A, LMO7, KLHL4, NCCRP1,
KCTD2, DCAF16, FBXL12, DTL, ZER1, FBXO42, DMAC2, LRRC41, UBE2S, ASB16, DCAF8L1, FBXO5, ARIH1, TMEM183BP, KLHL15, KCTD13, KLHL6, FBXL2, PRAMEF5, FZR1, ASB4, CRBN, ASB11, TMEM183A, TSPAN17,
FBXO10, FBXO45, KLHL9, SPSB2, PRAMEF13, ANAPC13, PRAMEF33, KBTBD3, ZYG11A, DDB2, FBXO46, FBXO28, FBXO9, SOCS2, FBXO4, KLHL42, FBXO47, SPSB4, FBXO21, DCAF13, FBXW7, RAB40A, ERCC8, FBXO17, KLHL17,
PRAME, FBXO30, FBXL17, KBTBD8, FBXO36, KLHL30, GAN, ARMC5, FBXO32, KLHL14, IVNS1ABP, CDC20, KEAP1, RHOBTB2, KBTBD12, ZSWIM5, PRAMEF6, WDR77, FEM1B, FBXL7, LZTR1, KLHL22, PHIP, DCAF8, KLHL23,
PRAMEF19, KLHL2, KLHL8, KLHL25, ZSWIM6, KBTBD6, PRAMEF22, ZSWIM8, PRAMEF12
